microRNA set: MMP12
Species: Homo sapiens
Database: miEAA, miRTarBase mature

microRNAs (1):
hsa-miR-145-5p
